# PKI-587

Organism: Homo sapiens
Source: DSigDB
Evidence: ChEMBL activity

Targets (4):
- AKT1 (AKT serine/threonine kinase 1)
- AKT1S1 (AKT1 substrate 1)
- MTOR (mechanistic target of rapamycin kinase)
- NOS3 (nitric oxide synthase 3)
